GO term: pyrimidine-containing compound transmembrane transport
Species: Rattus norvegicus
Database: Gene Ontology annotations
Description: The process in which a pyrimidine-containing compound is transported across a membrane. A pyrimidine-containing compound is any compound that contains pyrimidine or a formal derivative thereof.
Identifier: GO:0072531
Synonyms: pyrimidine-containing compound membrane transport
Parent terms: is a transmembrane transport; is a nitrogen compound transport
Child terms with annotated genes: uridine transmembrane transport (6); thiamine transmembrane transport (8); pyrimidine nucleobase transmembrane transport (3); pyrimidine nucleotide import into mitochondrion (3)
Aspect: biological process
Evidence codes: IEA electronic annotation; ISO sequence orthology

Genes annotated directly (2):
- Aqp9 (aquaporin 9): involved in, IEA
- Slc29a1 (solute carrier family 29 member 1): involved in, IEA; ISO

Genes annotated directly: involved in, ISO (4):
- Slc28a2 (solute carrier family 28 member 2)
- Slc28a1 (solute carrier family 28 member 1)
- Slc29a2 (solute carrier family 29 member 2)
- Slc28a3 (solute carrier family 28 member 3)

Further genes annotated to more specific terms (12):
Slc19a2 Slc19a3 Slc22a1 Slc22a2 Slc25a19 Slc25a19l1 Slc25a33 Slc25a36 Slc25a36l1 Slc29a3 Slc44a4 Slc47a1
